# chronic granulomatous disease

Organism: Xenopus laevis
Source: Alliance of Genome Resources disease annotations
Evidence codes: IEA electronic annotation

A phagocyte bactericidal dysfunction characterized by an inability to resist repeated infectious diseases and a tendency to develop chronic inflammation. Life-threatening recurrent fungal and bacterial infections affecting the skin, lungs, liver, lymph nodes, and bones may occur along with swollen areas of inflamed tissues known as granulomas that can be widely distributed.

Associated genes (8):
- ncf1.S (neutrophil cytosolic factor 1 S homeolog): implicated via orthology, IEA based on NCF1 (Hsa)
- cybb.L (cytochrome b-245, beta polypeptide L homeolog): implicated via orthology, IEA based on CYBB (Hsa)
- cyba.S (cytochrome b-245 alpha polypeptide S homeolog): implicated via orthology, IEA based on CYBA (Hsa)
- ifng.S (interferon gamma S homeolog): implicated via orthology, IEA based on IFNG (Hsa)
- cyba.L (cytochrome b-245 alpha polypeptide L homeolog): implicated via orthology, IEA based on CYBA (Hsa)
- ifng.L (interferon gamma L homeolog): implicated via orthology, IEA based on IFNG (Hsa)
- tlr9.L (toll like receptor 9 L homeolog): marker via orthology, IEA based on TLR9 (Hsa)
- ncf1.L (neutrophil cytosolic factor 1 L homeolog): implicated via orthology, IEA based on NCF1 (Hsa)

Further genes annotated to more specific terms (7):
cybc1.L ncf2.L ncf4.L ncf4.S rag1.L rag1.S rag2.S

Identifier: DOID:3265
Synonyms: autosomal recessive chronic granulomatous disease; Bridges-Good syndrome; CGD; chronic granulomatous diseases; congenital dysphagocytosis; Quie syndrome
Parent terms: is a phagocyte bactericidal dysfunction
Child terms with annotated genes: autosomal recessive chronic granulomatous disease 2 (1); autosomal recessive chronic granulomatous disease 1 (2); autosomal recessive chronic granulomatous disease 4 (2); autosomal recessive chronic granulomatous disease 3 (2); X-linked chronic granulomatous disease (1); autosomal recessive chronic granulomatous disease 5 (1); combined cellular and humoral immune defects with granulomas (3)
